Organism: Homo sapiens
Source: Harmonizome dataset GO Molecular Function Annotations 2015
Set type: molecular function

Genes (10):
- JPH2 (junctophilin 2)
- LANCL2 (LanC like glutathione S-transferase 2)
- PHLDA3 (pleckstrin homology like domain family A member 3)
- PLEKHA5 (pleckstrin homology domain containing A5)
- PLEKHF1 (pleckstrin homology and FYVE domain containing 1)
- RS1 (retinoschisin 1)
- SESTD1 (SEC14 and spectrin domain containing 1)
- SH3PXD2B (SH3 and PX domains 2B)
- SNX3 (sorting nexin 3)
- WASHC2C (WASH complex subunit 2C)

Gene list: phosphatidylinositol-5-phosphate binding
Interacting selectively and non-covalently with phosphatidylinositol-5-phosphate, a derivative of phosphatidylinositol in which the inositol ring is phosphorylated at the 5' position. (Gene Ontology, GO_0010314)
Link: http://amigo.geneontology.org/amigo/term/GO:0010314
